GO term: establishment of mitotic spindle orientation
Species: Dictyostelium discoideum
Database: Gene Ontology annotations
Description: A cell cycle process that sets the alignment of mitotic spindle relative to other cellular structures.
Identifier: GO:0000132
Synonyms: establishment of spindle orientation involved in mitotic cell cycle; mitotic spindle orientation; orienting of mitotic spindle
Parent terms: is a establishment of mitotic spindle localization; is a establishment of spindle orientation
Aspect: biological process
Evidence codes: IBA biological aspect of ancestor; IEA electronic annotation

Genes annotated directly (3):
- DDB_G0293498 (UBX domain-containing protein): involved in, IBA
- lis1 (WD40 repeat-containing protein): involved in, IEA
- nudE (Lis-interacting protein): involved in, IBA
